Organism: Homo sapiens
Source: Harmonizome dataset HMDB Metabolites of Enzymes
Set type: metabolite
Association: protein-metabolite associations by manual literature curation
Measurement: association by literature curation

Genes (34):
PNPLA3, CETP, P4HB, SLC27A1, MOGAT1, CPT1A, APOB, LPL, PNLIPRP1, CES1, CD36, PNPLA4, LIPF, MOGAT3, LIPE, PLB1, LIPG, PNLIP, CPT1B, APOE, LIPA, CEL, APOA1, APOC3, APOA5,
CPT2, LIPC, APOA4, MGLL, PNLIPRP2, MOGAT2, DGAT2, MTTP, DGAT1

Set: TG(20:5(5Z,8Z,11Z,14Z,17Z)/18:0/22:6(4Z,7Z,10Z,13Z,16Z,19Z))
Link: http://www.hmdb.ca/metabolites/HMDB55699
